Disease: branched-chain keto acid dehydrogenase kinase deficiency
Species: Rattus norvegicus
Database: Rat Genome Database disease ontology annotations
Description: An amino acid metabolic disorder that is characterized by autism, epilepsy, intellectual disability, and reduced levels of branched-chain amino acids that has material basis in homozygous mutation in the branched chain keto acid dehydrogenase kinase gene (BCKDK) on chromosome 16p11.
Identifier: DOID:0090126
Synonyms: autism-epilepsy syndrome due to branched chain ketoacid dehydrogenase kinase deficiency; BCKDKD; BCKDK deficiency; BCKDK-RELATED CONDITION; BCKDK-RELATED DISORDERS
Parent terms: is a autosomal recessive disease; is a intellectual disability; is a autistic disorder; is a epilepsy; is a Metabolic Brain Diseases, Inborn; is a amino acid metabolic disorder
Evidence codes: IAGP association of genotype and phenotype; ISO sequence orthology; ISS sequence or structural similarity

Genes annotated directly (1):
- Bckdk (branched chain ketoacid dehydrogenase kinase): IAGP PMID:27472223; ISO from OMIM; ISO from ClinVar PMID:16875466; 1 more
